Organism: Homo sapiens
Source: Gene Ontology annotations
Aspect: biological process
Evidence codes: IBA biological aspect of ancestor; IDA direct assay; IEA electronic annotation; NAS non-traceable author statement; TAS traceable author statement

Genes annotated directly (23):
- ATP5F1A (ATP synthase F1 subunit alpha): involved in, NAS PMID:26297831; IDA PMID:37244256; IEA; IBA
- ATP5F1B (ATP synthase F1 subunit beta): involved in, IDA PMID:25168243; NAS PMID:26297831; IDA PMID:36239646; IDA PMID:37244256; 1 more
- ATP5F1C (ATP synthase F1 subunit gamma): involved in, NAS PMID:26297831; IEA; IBA
- ATP5F1D (ATP synthase F1 subunit delta): involved in, NAS PMID:26297831; IEA; IBA
- ATP5F1E (ATP synthase F1 subunit epsilon): involved in, NAS PMID:26297831; IEA
- ATP5F1EP2 (ATP synthase F1 subunit epsilon pseudogene 2): involved in, NAS PMID:26297831; IEA
- ATP5MC1 (ATP synthase membrane subunit c locus 1): involved in, NAS PMID:26297831; IDA PMID:37244256; IEA; IBA
- ATP5MC2 (ATP synthase membrane subunit c locus 2): involved in, NAS PMID:26297831; IEA; IBA
- ATP5MC3 (ATP synthase membrane subunit c locus 3): involved in, NAS PMID:26297831; IEA; IBA
- ATP5ME (ATP synthase membrane subunit e): involved in, NAS PMID:26297831; IEA
- ATP5MF (ATP synthase membrane subunit f): involved in, NAS PMID:26297831
- ATP5MG (ATP synthase membrane subunit g): involved in, NAS PMID:26297831; IEA
- ATP5MGL (ATP synthase membrane subunit g like): involved in, NAS PMID:26297831; IEA
- ATP5MJ (ATP synthase membrane subunit j): involved in, NAS PMID:26297831
- ATP5MK (ATP synthase membrane subunit k): involved in, NAS PMID:26297831
- ATP5PB (ATP synthase peripheral stalk-membrane subunit b): involved in, NAS PMID:26297831; IEA; IBA
- ATP5PD (ATP synthase peripheral stalk subunit d): involved in, NAS PMID:26297831; IEA; IBA
- ATP5PF (ATP synthase peripheral stalk subunit F6): involved in, NAS PMID:26297831; IEA
- ATP5PO (ATP synthase peripheral stalk subunit OSCP): involved in, NAS PMID:26297831; IEA
- ATP6V0C (ATPase H+ transporting V0 subunit c): involved in, IEA
- MT-ATP6 (mitochondrially encoded ATP synthase 6): involved in, NAS PMID:26297831; IDA PMID:37244256; IEA; IBA
- MT-ATP8 (mitochondrially encoded ATP synthase 8): involved in, NAS PMID:26297831; IEA
- VPS9D1 (VPS9 domain containing 1): involved in, TAS PMID:10231027

Complexes and other annotated entities (1):
- Mitochondrial proton-transporting ATP synthase complex: involved in, NAS PMID:26297831

Further genes annotated to more specific terms (50):
MIMS2, MT-ND1, MT-ND2, MT-ND3, MT-ND4, MT-ND4L, MT-ND5, MT-ND6, NDUFA1, NDUFA10, NDUFA11, NDUFA12, NDUFA13, NDUFA2, NDUFA3, NDUFA5, NDUFA6, NDUFA7, NDUFA8, NDUFA9, NDUFAB1, NDUFB1, NDUFB10, NDUFB11, NDUFB2,
NDUFB3, NDUFB4, NDUFB5, NDUFB6, NDUFB7, NDUFB8, NDUFB9, NDUFC1, NDUFC2, NDUFS1, NDUFS2, NDUFS3, NDUFS4, NDUFS5, NDUFS6, NDUFS7, NDUFS8, NDUFV1, NDUFV2, NDUFV3, SDHA, SDHB, SDHC, SDHD, STOML2

GO term: proton motive force-driven ATP synthesis
The chemical reactions and pathways resulting in the formation of ATP driven by transport of protons across a membrane to generate an electrochemical gradient (proton-motive force).
Identifier: GO:0015986
Parent terms: is a ATP biosynthetic process
Child terms with annotated genes: proton motive force-driven mitochondrial ATP synthesis (66)
